Organism: Drosophila melanogaster
Source: FlyBase gene groups

Members (2):
- Sk1
- Sk2

Gene group: Sphingosine kinases (SK)
Identifier: FBgg0000640
Parent terms: subgroup of Lipid kinases (LK)
